microRNA set: oxidative phosphorylation
Species: Homo sapiens
Database: miEAA, miRPathDB GO Biological process mature

microRNAs (10):
hsa-miR-652-3p, hsa-miR-296-3p, hsa-miR-92a-3p, hsa-let-7c-5p, hsa-miR-3146, hsa-miR-744-5p, hsa-miR-100-5p, hsa-let-7e-5p, hsa-miR-99a-5p, hsa-miR-615-3p
